CAD (Homo sapiens): relations recorded in curated interaction databases

CAD interacts with AAR2 (BioGRID) [PMID 28515276]; ABI1 (IntAct/BioGRID) [PMID 31980649]; ACE2 (BioGRID) [PMID 36057605]; ACO2 (BioGRID) [PMID 27684187]; ACSS2 (BioGRID) [PMID 26344197]; ACTB (BioGRID) [PMID 26344197]; ACTG1 (BioGRID) [PMID 26344197]; ACTR1A (BioGRID) [PMID 26344197]; ADRM1 (BioGRID) [PMID 35831314]; AGR2 (BioGRID) [PMID 30575818]; AHI1 (IntAct/BioGRID) [PMID 26638075]; AIMP2 (BioGRID) [PMID 31792442]; AMOTL1 (HPRD) [PMID 16055720]; ANKRD55 (BioGRID) [PMID 31620119]; APP (IntAct) [PMID 30664241]; ARAF (BioGRID) [PMID 29777862]; ARHGAP24 (BioGRID) [PMID 36168627]; ARID1A (HPRD) [PMID 16055720]; ARMC5 (BioGRID) [PMID 35687106]; ARNT (BioGRID) [PMID 27684187]; ASAH1 (BioGRID) [PMID 35831314]; ASXL1 (BioGRID) [PMID 32683582]; ASXL2 (BioGRID) [PMID 36180891]; ATP1A1 (BioGRID) [PMID 26344197, 35681168]; ATXN3 (BioGRID) [PMID 30455355].
CAD interacts with BAD (IntAct/BioGRID) [PMID 31980649]; BAP1 (BioGRID) [PMID 34591877, 35446349]; BCL2L1 (BioGRID) [PMID 27684187]; BCL2L14 (IntAct/BioGRID) [PMID 30833792]; BGLT3 (BioGRID) [PMID 32347575]; BIRC3 (BioGRID) [PMID 30948266]; BMPR1A (BioGRID) [PMID 27684187]; BRCA1 (BioGRID) [PMID 26831064]; BRD4 (BioGRID) [PMID 31239290, 32416067]; BRD7 (BioGRID) [PMID 30940648]; BTF3 (BioGRID) [PMID 33644029]; CAPZB (BioGRID) [PMID 35271311]; CASP3 (HPRD) [PMID 11854437]; CBL (BioGRID) [PMID 19380743]; CCDC8 (BioGRID) [PMID 24711643]; CCND1 (BioGRID) [PMID 21654808]; CCNF (BioGRID) [PMID 33729478, 36114006]; CCT3 (BioGRID) [PMID 26344197]; CCT4 (BioGRID) [PMID 26344197]; CCT6A (BioGRID) [PMID 26344197]; CCT8 (BioGRID) [PMID 26344197]; CDC34 (BioGRID) [PMID 29564676]; CDC37 (BioGRID) [PMID 35271311]; CDK2 (BioGRID) [PMID 21319273]; CDK20 (IntAct/BioGRID) [PMID 32707033].
CAD interacts with CDK9 (BioGRID) [PMID 27684187]; CFDP1 (HPRD) [PMID 16055720]; CFTR (IntAct/BioGRID) [PMID 26618866, 29924966, 36012204]; CHMP4C (BioGRID) [PMID 31586073]; CHTF18 (HPRD) [PMID 16055720]; CIC (BioGRID) [PMID 29844126]; CIT (BioGRID) [PMID 31586073]; CLTC (BioGRID) [PMID 26344197]; CNTROB (IntAct) [PMID 35709258]; COP1 (BioGRID) [PMID 37689310]; COPB1 (BioGRID) [PMID 26344197]; COQ8A (IntAct/BioGRID) [PMID 32707033]; CPSF1 (HPRD) [PMID 16055720]; CPSF2 (BioGRID) [PMID 35831314]; CPSF6 (HPRD) [PMID 16055720]; CSK (IntAct/BioGRID) [PMID 31980649]; CSNK1A1 (BioGRID) [PMID 27684187]; CTNNB1 (BioGRID) [PMID 27684187]; CUL3 (BioGRID) [PMID 21145461, 35563538]; CUL7 (BioGRID) [PMID 24711643]; CYLD (BioGRID) [PMID 27591049, 31067453]; DARS1 (BioGRID) [PMID 26344197]; DDX39B (BioGRID) [PMID 27684187]; DDX3X (BioGRID/HPRD) [PMID 16055720, 26344197]; DERL1 (BioGRID) [PMID 28137758].
CAD interacts with DHFR2 (BioGRID) [PMID 34079125]; DHX30 (HPRD) [PMID 16055720]; DIAPH1 (HPRD) [PMID 16055720]; DNAJA1 (BioGRID) [PMID 26344197]; DNAJA2 (BioGRID) [PMID 26344197]; DNAJA3 (BioGRID) [PMID 26344197]; DNAJA4 (BioGRID) [PMID 26344197]; DNAJC7 (IntAct/BioGRID) [PMID 26496610, 33957083]; DUSP16 (IntAct/BioGRID) [PMID 28330616]; DUSP4 (IntAct/BioGRID) [PMID 31980649]; E2F1 (BIND) [PMID 12808131]; EEF1A1 (BioGRID) [PMID 26344197]; EFTUD2 (BioGRID) [PMID 28515276]; EGLN3 (BioGRID) [PMID 26972000]; EIF2B1 (BioGRID) [PMID 26344197]; EIF2S1 (BioGRID) [PMID 26344197]; EIF4G1 (BioGRID) [PMID 35831314]; ELK1 (IntAct/BioGRID) [PMID 31980649]; EPRS1 (BioGRID/HPRD) [PMID 16055720, 26344197]; ERG (BioGRID) [PMID 21575865]; ESR1 (IntAct/BioGRID) [PMID 25604459, 31527615, 33731348]; ESR2 (IntAct) [PMID 25604459]; EWSR1 (BioGRID) [PMID 29884807]; EZH2 (BioGRID) [PMID 36517590]; FASN (DIP/BioGRID) [PMID 11805826, 28775317].
CAD interacts with FBXO25 (BioGRID) [PMID 20473970]; FBXO6 (BioGRID) [PMID 22268729]; FBXO7 (BioGRID) [PMID 27503909]; FBXW7 (BioGRID) [PMID 33658012]; FBXW8 (BioGRID) [PMID 31343991]; FGR (IntAct/BioGRID) [PMID 31980649]; FKBP5 (BioGRID) [PMID 35271311]; FLOT1 (BioGRID) [PMID 34079125]; FYN (IntAct/BioGRID) [PMID 31980649]; FZR1 (BioGRID) [PMID 33306668]; G3BP1 (IntAct) [PMID 34901782]; G3BP2 (IntAct) [PMID 34901782]; GABARAP (IntAct) [PMID 20562859]; GABARAPL1 (IntAct) [PMID 20562859]; GABARAPL2 (IntAct) [PMID 20562859]; GABRA1 (BioGRID) [PMID 36030824]; GAPVD1 (BioGRID) [PMID 35831314]; GFPT1 (BioGRID) [PMID 26344197]; GIGYF2 (BioGRID) [PMID 35831314]; GLDC (BioGRID) [PMID 34244482]; GNS (BioGRID) [PMID 35831314]; GOLGA4 (BioGRID) [PMID 35831314]; GRB10 (IntAct/BioGRID) [PMID 31980649]; GRB2 (IntAct/BioGRID) [PMID 19380743, 31980649]; GRIA4 (BioGRID) [PMID 20131911].
CAD interacts with GRK6 (IntAct/BioGRID) [PMID 32707033]; GRWD1 (BioGRID) [PMID 29991511]; GSK3B (BioGRID) [PMID 30711629]; HAX1 (BioGRID) [PMID 32877691]; HDAC1 (IntAct/BioGRID) [PMID 31980649]; HDAC11 (IntAct/BioGRID) [PMID 23752268]; HDAC2 (BioGRID) [PMID 30737378]; HDAC5 (BioGRID) [PMID 21081666]; HDAC6 (BioGRID) [PMID 23703321, 35676659]; HERC2 (BioGRID) [PMID 29511261]; HEXIM1 (BioGRID) [PMID 29845934]; HIF1AN (BioGRID) [PMID 26972000]; HMGN5 (BioGRID) [PMID 35271311]; HNRNPA1 (BioGRID) [PMID 35831314]; HNRNPK (HPRD) [PMID 16055720]; HNRNPL (HPRD) [PMID 16055720]; HNRNPU (HPRD) [PMID 16055720]; HSCB (IntAct/BioGRID) [PMID 28380382]; HSP90AA1 (BioGRID) [PMID 35831314]; HSP90B1 (BioGRID) [PMID 35831314]; HSPA5 (IntAct/BioGRID) [PMID 26496610, 35831314]; HSPA8 (BioGRID) [PMID 26344197, 27684187, 35831314]; HSPH1 (BioGRID) [PMID 35831314]; HTRA2 (BioGRID) [PMID 17266347]; HTT (IntAct/BioGRID) [PMID 25959826].
CAD interacts with IARS1 (BioGRID) [PMID 26344197]; IDH3A (BioGRID) [PMID 26344197]; IGF1R (BioGRID) [PMID 27684187]; IKBKG (IntAct) [PMID 14743216]; IL12RB1 (BioGRID) [PMID 33961781]; ILK (IntAct/BioGRID) [PMID 23455922, 25852190, 26496610, 32707033]; IPO4 (BioGRID) [PMID 26344197]; IRAK1 (IntAct/BioGRID) [PMID 32707033]; IRF7 (IntAct/BioGRID) [PMID 30833792]; ISG15 (BioGRID) [PMID 33024031]; ITFG1 (BioGRID) [PMID 25437307]; ITGA4 (BioGRID) [PMID 22623428]; JUN (IntAct) [PMID 25609649]; JUP (BioGRID) [PMID 27684187]; KAT6A (BioGRID) [PMID 36180891]; KATNIP (IntAct) [PMID 26714646]; KCTD9 (BioGRID) [PMID 36055981]; KPNA5 (IntAct) [PMID 25158218]; KRT18 (BioGRID) [PMID 34079125]; KRT8 (BioGRID) [PMID 34079125]; LARP7 (BioGRID) [PMID 29845934]; LARS1 (BioGRID) [PMID 27684187]; LATS1 (BioGRID) [PMID 35941108]; LATS2 (IntAct/BioGRID) [PMID 32707033]; LGALS3BP (IntAct/BioGRID) [PMID 26496610].
CAD interacts with LGALS9 (BioGRID) [PMID 31995728]; LGR4 (BioGRID) [PMID 24639526]; LIMK1 (IntAct/BioGRID) [PMID 32707033]; LIMK2 (IntAct/BioGRID) [PMID 32707033]; LOXL2 (BioGRID) [PMID 31409639]; LOXL4 (BioGRID) [PMID 33961781]; LRFN4 (IntAct) [PMID 22677168]; LRPPRC (BioGRID) [PMID 35831314]; LRRC31 (BioGRID) [PMID 33005030]; LRRK2 (IntAct) [PMID 31046837]; MAD2L1 (IntAct/BioGRID) [PMID 26496610]; MAP1B (BioGRID) [PMID 35777956]; MAP1LC3A (IntAct) [PMID 20562859]; MAP1LC3B (IntAct) [PMID 20562859]; MAP2K1 (IntAct/BioGRID) [PMID 31980649]; MAP2K3 (IntAct/BioGRID) [PMID 31980649]; MAP2K7 (IntAct/BioGRID) [PMID 32707033]; MAP3K1 (IntAct) [PMID 14743216]; MAP3K14 (IntAct/BioGRID) [PMID 14743216, 30833792, 31980649]; MAP3K3 (IntAct) [PMID 14743216]; MAP3K7 (IntAct) [PMID 14743216]; MAP4K1 (IntAct/BioGRID) [PMID 32707033]; MAPK1 (HPRD) [PMID 12438317]; MAPK6 (IntAct/BioGRID) [PMID 26972000]; MAPK7 (IntAct/BioGRID) [PMID 31980649].
CAD interacts with MATR3 (BioGRID) [PMID 29884807]; MAX (BIND) [PMID 12808131]; MBD2 (BioGRID) [PMID 35831314]; MCM2 (BioGRID) [PMID 25963833]; MCM7 (BioGRID) [PMID 26344197]; MEPCE (BioGRID) [PMID 29845934]; METTL3 (IntAct/BioGRID) [PMID 29507755]; MEX3C (IntAct/BioGRID) [PMID 22863774, 26471122]; MIF (BioGRID) [PMID 35271311]; MKS1 (IntAct/BioGRID) [PMID 26638075]; MOB3C (BioGRID) [PMID 37536630]; MRTO4 (BioGRID) [PMID 35271311]; MTMR11 (IntAct/BioGRID) [PMID 27880917]; MYC (BIND/BioGRID) [PMID 12808131, 29467282]; MYCN (BioGRID) [PMID 35013218]; MYH9 (BioGRID) [PMID 35831314]; MYZAP (HPRD) [PMID 16055720]; NBR1 (BioGRID) [PMID 33545068]; NCBP2 (IntAct) [PMID 32960270]; NCOA2 (BioGRID) [PMID 16051665]; NEDD4 (BioGRID/HPRD) [PMID 16055720]; NEFM (BioGRID) [PMID 34079125]; NEK4 (IntAct/BioGRID) [PMID 25798074]; NFATC1 (BioGRID) [PMID 27637333]; NFATC2 (BioGRID) [PMID 27637333].
CAD interacts with NFKB2 (IntAct) [PMID 14743216]; NFKBIE (IntAct) [PMID 14743216]; NHLRC2 (BioGRID) [PMID 30397336]; NOS2 (BioGRID) [PMID 23438482]; NR2C2 (BioGRID) [PMID 30463901]; NRBP2 (IntAct/BioGRID) [PMID 32707033]; NTRK1 (IntAct/BioGRID) [PMID 25921289, 35384245]; NUDT21 (HPRD) [PMID 16055720]; NUPR1 (BioGRID) [PMID 32780723]; OBSL1 (BioGRID) [PMID 24711643, 31343991]; OPTN (BioGRID) [PMID 33545068]; OTUB1 (IntAct/BioGRID) [PMID 26752685]; PAGE4 (BioGRID) [PMID 32698014]; PAK1 (IntAct/BioGRID) [PMID 31980649]; PAK6 (IntAct/BioGRID) [PMID 32707033]; PC (BioGRID) [PMID 26344197]; PDK4 (IntAct/BioGRID) [PMID 32707033]; PHB1 (BioGRID) [PMID 27025967]; PIH1D1 (BioGRID) [PMID 28515276]; PINK1 (BioGRID) [PMID 31300519]; PIP4K2B (BioGRID) [PMID 35831314]; PKN3 (IntAct/BioGRID) [PMID 32707033]; PLEKHA4 (BioGRID) [PMID 31091453]; POC1B (IntAct/BioGRID) [PMID 26638075]; POLD1 (BioGRID) [PMID 27684187].
CAD interacts with POLR2A (HPRD) [PMID 16055720]; POLR2B (HPRD) [PMID 16055720]; POLR2C (BioGRID/HPRD) [PMID 16055720, 34079125]; POLR2E (HPRD) [PMID 16055720]; POLR2M (HPRD) [PMID 16055720]; POLR3A (HPRD) [PMID 16055720]; POU5F1 (BioGRID) [PMID 26687479]; PPEF1 (IntAct/BioGRID) [PMID 28330616]; PPP1CA (HPRD) [PMID 4092695]; PPP1CB (BioGRID) [PMID 35831314]; PPP2CA (HPRD) [PMID 4092695]; PPP2R1A (BioGRID) [PMID 35831314]; PPP2R2B (IntAct) [PMID 19156129]; PPP5C (IntAct/BioGRID) [PMID 28330616]; PPP6C (BioGRID) [PMID 27684187]; PRKACA (HPRD) [PMID 11986331]; PRKCE (IntAct/BioGRID) [PMID 31980649]; PRKCZ (IntAct/BioGRID) [PMID 31980649]; PRKN (BioGRID) [PMID 32929329, 35256949, 35509820]; PRKX (IntAct/BioGRID) [PMID 32707033]; PRMT1 (BioGRID) [PMID 34728620]; PRPF19 (BioGRID) [PMID 35831314]; PRPF8 (HPRD) [PMID 16055720]; PSMB7 (BioGRID) [PMID 35831314]; PSMC1 (BioGRID) [PMID 35831314].
CAD interacts with PSMC2 (BioGRID) [PMID 22939629, 26344197, 35831314]; PSMC3 (BioGRID) [PMID 26344197]; PSMC4 (BioGRID) [PMID 26344197]; PSMC5 (BioGRID) [PMID 26344197, 35831314]; PSMC6 (BioGRID) [PMID 26344197, 35831314]; PSMD1 (BioGRID) [PMID 22939629, 35831314]; PSMD11 (BioGRID) [PMID 35831314]; PSMD12 (BioGRID) [PMID 26344197]; PSMD13 (BioGRID) [PMID 35831314]; PSMD2 (BioGRID) [PMID 26344197, 35831314]; PSMD3 (BioGRID) [PMID 35831314]; PSMD4 (BioGRID) [PMID 26344197]; PSMD6 (BioGRID) [PMID 35831314]; PSMD7 (BioGRID) [PMID 35831314]; PTBP3 (IntAct) [PMID 22575643]; PTEN (BioGRID) [PMID 31685992]; PTGES3 (BioGRID) [PMID 35271311]; PTPN23 (IntAct/BioGRID) [PMID 28330616]; RAB5A (IntAct/BioGRID) [PMID 31980649]; RAD21 (BioGRID) [PMID 22145905]; RAD9A (BioGRID) [PMID 15326225]; RAPGEF2 (HPRD) [PMID 16055720]; RBM39 (BioGRID) [PMID 28302793]; RC3H1 (BioGRID) [PMID 26170170, 30209976]; RC3H2 (BioGRID) [PMID 30209976].
CAD interacts with RECQL4 (BioGRID) [PMID 29229926]; RELA (IntAct) [PMID 14743216]; RELB (IntAct) [PMID 14743216]; RHOA (IntAct/BioGRID) [PMID 31980649]; RHOBTB1 (BioGRID) [PMID 31871319]; RHOBTB2 (BioGRID) [PMID 31871319]; RHOF (BioGRID) [PMID 31871319]; RHOH (BioGRID) [PMID 31871319]; RICTOR (IntAct) [PMID 17461779]; RIN3 (IntAct/BioGRID) [PMID 32552912]; RIOK1 (BioGRID) [PMID 21081503]; RIPK1 (IntAct) [PMID 14743216]; RIPK3 (IntAct) [PMID 14743216]; RIPK4 (IntAct/BioGRID) [PMID 26972000]; RMC1 (IntAct/BioGRID) [PMID 33144569]; RNF113A (BioGRID) [PMID 35819319]; RNF31 (BioGRID) [PMID 27545878]; RNH1 (BioGRID) [PMID 35831314]; RPAP2 (HPRD) [PMID 16055720]; RPAP3 (HPRD) [PMID 16055720]; RPN2 (BioGRID) [PMID 36168628]; RPS10 (BioGRID) [PMID 35831314]; RPS3 (BioGRID) [PMID 22939629]; RPS3A (HPRD) [PMID 16055720]; RPS6KB2 (BioGRID) [PMID 25324306].
CAD interacts with RPS9 (IntAct) [PMID 17461779]; RPTOR (BioGRID) [PMID 25940091]; RRP1B (IntAct) [PMID 20926688]; RUFY1 (BioGRID) [PMID 36282215]; RUVBL1 (BioGRID) [PMID 22939629, 26344197]; RUVBL2 (BioGRID) [PMID 22939629, 26344197]; SARS1 (BioGRID) [PMID 26344197]; SEC16A (IntAct/BioGRID) [PMID 26496610]; SH3BGRL (IntAct/BioGRID) [PMID 31980649]; SHC1 (IntAct/BioGRID) [PMID 19380743]; SINHCAF (BioGRID) [PMID 22865885]; SIRT6 (BioGRID) [PMID 34244565]; SIRT7 (BioGRID) [PMID 22586326]; SKI (BioGRID) [PMID 25670202]; SLC15A3 (IntAct/BioGRID) [PMID 30833792]; SLC16A11 (IntAct) [PMID 28666119]; SLC25A3 (BioGRID) [PMID 26344197]; SMAD2 (IntAct/BioGRID) [PMID 18729074]; SMARCA4 (BioGRID) [PMID 22939629]; SMARCB1 (IntAct) [PMID 30108113]; SMARCC1 (HPRD) [PMID 16055720]; SMARCC2 (BioGRID) [PMID 22939629]; SMC2 (BioGRID) [PMID 35831314]; SMC3 (BioGRID) [PMID 31010829]; SMU1 (BioGRID) [PMID 37689310].
CAD interacts with SNAI1 (BioGRID) [PMID 29331416]; SNRPD2 (BioGRID) [PMID 35831314]; SOCS1 (IntAct/BioGRID) [PMID 31980649]; SOX2 (IntAct) [PMID 23667531]; SP1 (IntAct/BioGRID) [PMID 35140242]; SP7 (IntAct/BioGRID) [PMID 35140242]; SPAG9 (BioGRID) [PMID 35831314]; SPDL1 (BioGRID) [PMID 30258100]; SPRTN (BioGRID) [PMID 23254330, 33567341]; SQSTM1 (BioGRID) [PMID 33545068]; SRC (IntAct/BioGRID) [PMID 31980649]; SRSF10 (BioGRID) [PMID 34316707]; SRSF7 (HPRD) [PMID 16055720]; STAU1 (BioGRID) [PMID 23125841, 30948266]; STIP1 (BioGRID) [PMID 33239621]; STK32C (IntAct/BioGRID) [PMID 32707033]; STK33 (IntAct/BioGRID) [PMID 32707033]; STUB1 (BioGRID) [PMID 29511337]; SUMO2 (BioGRID) [PMID 19394292]; TAB2 (IntAct) [PMID 14743216]; TAF1 (BIND) [PMID 12808131]; TAF6 (BioGRID) [PMID 35831314]; TBX19 (BioGRID) [PMID 33961781]; TBXT (IntAct/BioGRID) [PMID 35140242]; TES (BioGRID) [PMID 28378594].
CAD interacts with TESK2 (IntAct/BioGRID) [PMID 32707033]; TGFB1 (BioGRID) [PMID 27684187]; TGM2 (BioGRID) [PMID 35831314]; THRAP3 (HPRD) [PMID 16055720]; TIPARP (BioGRID) [PMID 35439318]; TMEM41B (BioGRID) [PMID 30352685]; TMPO (BioGRID) [PMID 28902428]; TNFRSF1A (IntAct) [PMID 14743216]; TNFRSF1B (IntAct) [PMID 14743216]; TNIP2 (BioGRID) [PMID 27609421]; TOP3B (BioGRID) [PMID 34709727]; TP53 (BioGRID) [PMID 23443559, 32807901]; TP63 (IntAct/BioGRID) [PMID 20085233]; TRADD (IntAct) [PMID 14743216]; TRAF2 (IntAct) [PMID 14743216]; TRAPPC1 (DIP) [PMID 11805826]; TRAPPC10 (DIP) [PMID 11805826]; TRAPPC11 (DIP) [PMID 11805826]; TRAPPC12 (DIP) [PMID 11805826]; TRAPPC13 (DIP) [PMID 11805826]; TRAPPC2 (DIP) [PMID 11805826]; TRAPPC2B (DIP) [PMID 11805826]; TRAPPC3 (DIP) [PMID 11805826]; TRAPPC4 (DIP) [PMID 11805826]; TRAPPC6A (DIP) [PMID 11805826].
CAD interacts with TRAPPC8 (DIP) [PMID 11805826]; TRIM28 (BioGRID) [PMID 29955894]; TRIM29 (IntAct/BioGRID) [PMID 26496610]; TRIM31 (BioGRID) [PMID 34650049]; TRIM33 (BioGRID) [PMID 36261009]; TRIM67 (BioGRID) [PMID 36215168]; TRIP4 (BioGRID) [PMID 27684187]; TSSK6 (IntAct/BioGRID) [PMID 32707033]; TUBA1A (IntAct/BioGRID) [PMID 27291054, 29568061]; TUBA1C (IntAct/BioGRID) [PMID 26496610]; TUBA4A (BioGRID) [PMID 22939629, 26344197]; TUBB (BioGRID) [PMID 33961781]; TUBB2A (BioGRID) [PMID 22939629]; TUBB3 (IntAct) [PMID 27291054]; TUBB4B (BioGRID) [PMID 22939629]; TUBG1 (BioGRID) [PMID 23443559]; U2AF2 (BioGRID) [PMID 35831314]; UBA2 (BioGRID) [PMID 35831314]; UBE2M (BioGRID) [PMID 28581483]; UBE2O (BioGRID) [PMID 34921745]; UBE3A (BioGRID) [PMID 35831314]; UBR5 (BioGRID) [PMID 26344197, 32867711]; UFL1 (BioGRID) [PMID 32807901]; UNKL (BioGRID) [PMID 32460013]; UQCRC2 (BioGRID) [PMID 26344197].
CAD interacts with URI1 (HPRD) [PMID 16055720]; USP10 (BioGRID) [PMID 32382008]; USP11 (BioGRID) [PMID 33567341]; VARS1 (BioGRID) [PMID 22939629]; VAV1 (IntAct/BioGRID) [PMID 31980649]; VCAM1 (IntAct) [PMID 22623428]; VCP (BioGRID) [PMID 35562734]; VHL (BioGRID) [PMID 28775317]; VIM (BioGRID) [PMID 35831314]; VIRMA (BioGRID) [PMID 29507755]; VTA1 (BioGRID) [PMID 35831314]; VWA2 (BioGRID) [PMID 33961781]; WBP2 (HPRD) [PMID 16055720]; WDR76 (BioGRID) [PMID 31353912]; WWOX (BioGRID) [PMID 24550385]; WWP2 (BioGRID) [PMID 31048545]; XIAP (BioGRID) [PMID 36243803]; XPO1 (BioGRID) [PMID 22939629, 26344197]; YAP1 (BioGRID) [PMID 25796446, 27684187]; YBX1 (HPRD) [PMID 16055720]; YME1L1 (BioGRID) [PMID 26344197]; YWHAE (BioGRID) [PMID 23472066, 35271311]; YWHAG (HPRD) [PMID 15324660]; YWHAQ (BioGRID) [PMID 35831314]; YWHAZ (IntAct/BioGRID) [PMID 15161933, 35271311].
CAD interacts with ZEB1 (BioGRID) [PMID 34462429]; ZNF598 (BioGRID) [PMID 28685749]; ZNF746 (BioGRID) [PMID 25315684]; ZRANB1 (BioGRID) [PMID 35944360]; ZUP1 (BioGRID) [PMID 29563501].